Set: site of double-strand break (GO:0035861)
Species: Caenorhabditis elegans
Database: WormEnrichr library Coexpression Predicted GO Cellular Component 2018
Set type: genes predicted for the term from their co-expression with genes already linked to it

Genes (76):
apc-1, aptf-3, asfl-1, bath-42, cdc-25.1, cec-10, cep-1, chl-1, cku-70, cpb-3, deps-1, dgtr-1, dna-2, drp-1, drsh-1, dsb-2, ego-1, eri-1, F52B5.2, gld-3, glh-3, glp-1, gon-14, gon-4, hcp-4,
him-1, him-17, him-18, hira-1, hop-1, hsr-9, htp-3, icp-1, ifet-1, ima-1, ima-2, immt-2, isw-1, lex-1, meg-4, mex-5, mex-6, mre-11, msh-2, mut-7, nasp-2, npp-10, npp-15, ntl-2.2, orc-1,
plk-1, pold-1, puf-5, puf-8, rad-54.L, rcor-1, rde-3, rga-3, rtel-1, sep-1, smc-5, smc-6, snpc-1.2, spd-2, spd-5, spn-4, such-1, sumv-1, tbc-2, tim-1, usip-1, wago-1, wdr-5.3, wee-1.3, ythc-2,
zim-3
